NADH binding
Bos taurus, Gene Ontology annotations

Binding to the reduced form, NADH, of nicotinamide adenine dinucleotide, a coenzyme involved in many redox and biosynthetic reactions.

Identifier: GO:0070404
Synonyms: NAD (reduced) binding; reduced NAD binding; reduced nicotinamide adenine dinucleotide binding
Parent terms: is a anion binding; is a NAD binding
Aspect: molecular function
Evidence codes: IBA biological aspect of ancestor; IEA electronic annotation

Genes annotated directly (2):
- HSD17B8 (hydroxysteroid 17-beta dehydrogenase 8): enables, IEA
- QDPR (quinoid dihydropteridine reductase): enables, IBA
